# cellular detoxification of nitrogen compound

Organism: Drosophila melanogaster
Source: Gene Ontology annotations
Aspect: biological process
Evidence codes: ISS sequence or structural similarity

Any cellular process that reduces or removes the toxicity of nitrogenous compounds which are dangerous or toxic. This includes the aerobic conversion of toxic compounds to harmless substances.

Genes annotated directly (1):
- Marc (Mitochondrial amidoxime reducing component): involved in, ISS

Identifier: GO:0070458
Synonyms: cellular detoxification of nitrogenous compound
Parent terms: is a detoxification of nitrogen compound; is a cellular detoxification; part of cellular response to stress
